hemolytic anemia
Homo sapiens, DISEASES (Jensen lab), knowledge channel; confidence from 1 to 5

A normocytic anemia that is characterized by the rate of descruction of red blood cells exceeding the rate than they can be made.

Identifier: DOID:583
Parent terms: is a normocytic anemia
Child terms with annotated genes: hemolytic-uremic syndrome (11); hemoglobinuria (2); congenital hemolytic anemia (44)

Genes annotated directly: confidence 4, UniProtKB-KW (30):
- ACSL4 (acyl-CoA synthetase long chain family member 4)
- ADA (adenosine deaminase)
- AK1 (adenylate kinase 1)
- ALDOA (aldolase, fructose-bisphosphate A)
- AMMECR1 (AMMECR nuclear protein 1)
- ATP11C (ATPase phospholipid transporting 11C (ATP11C blood group))
- BPGM (bisphosphoglycerate mutase)
- CD59 (CD59 molecule (CD59 blood group))
- CPOX (coproporphyrinogen oxidase)
- EPB41 (erythrocyte membrane protein band 4.1)
- G6PD (glucose-6-phosphate dehydrogenase)
- GATA1 (GATA binding protein 1)
- GCLC (glutamate-cysteine ligase catalytic subunit)
- GPI (glucose-6-phosphate isomerase)
- GSR (glutathione-disulfide reductase)
- GSS (glutathione synthetase)
- HBA1 (hemoglobin subunit alpha 1)
- HBA2 (hemoglobin subunit alpha 2)
- HBB (hemoglobin subunit beta)
- HK1 (hexokinase 1)
- KCNE5 (potassium voltage-gated channel subfamily E regulatory subunit 5)
- KCNN4 (potassium calcium-activated channel subfamily N member 4)
- LPIN2 (lipin 2)
- PGK1 (phosphoglycerate kinase 1)
- PIEZO1 (piezo type mechanosensitive ion channel component 1 (Er blood group))
- RHAG (Rh associated glycoprotein)
- SLC19A1 (solute carrier family 19 member 1)
- SLC2A1 (solute carrier family 2 member 1)
- TPI1 (triosephosphate isomerase 1)
- VPS4A (vacuolar protein sorting 4 homolog A)

Genes annotated directly: confidence 5, MedlinePlus | confidence 4, UniProtKB-KW (12):
KLF1, SPTB, EPB42, SLC4A1, PKLR, KIF23, CDAN1, CDIN1, RACGAP1, SPTA1, SEC23B, ANK1

Further genes annotated to more specific terms (15):
- THBD (thrombomodulin)
- C3 (complement C3)
- LBR (lamin B receptor)
- CFHR5 (complement factor H related 5)
- PIGT (phosphatidylinositol glycan anchor biosynthesis class T)
- CFB (complement factor B)
- CD46 (CD46 molecule)
- DGKE (diacylglycerol kinase epsilon)
- CFI (complement factor I)
- CFH (complement factor H)
- CFHR3 (complement factor H related 3)
- ATRX (ATRX chromatin remodeler)
- C1GALT1C1 (C1GALT1 specific chaperone 1)
- CFHR1 (complement factor H related 1)
- PIGA (phosphatidylinositol glycan anchor biosynthesis class A)
